Mimachlamys nobilis: curated Gene Ontology annotations
Source: UniProt-GOA
Evidence codes: ISS sequence or structural similarity

regulation of muscle contraction (biological process, GO:0006937)
- Q9GZ69 (Tropomyosin): involved in, ISS

protein homodimerization activity (molecular function, GO:0042803)
- Q9GZ69: enables, ISS
